GO term: CKM complex
Species: Danio rerio
Database: Gene Ontology annotations
Description: Cyclin-dependent kinase complex which reversibly associates with the Mediator complex. In Saccharomyces cerevisiae it consists of SSN2, SSN3, SSN8 and SRB8.
Identifier: GO:1990508
Synonyms: CDK8 kinase module; SRB8-SRB11 complex; SRB8/9/10/11 complex
Parent terms: is a nuclear cyclin-dependent protein kinase holoenzyme complex
Aspect: cellular component
Evidence codes: IBA biological aspect of ancestor

Genes annotated directly (2):
- cdk8 (cyclin dependent kinase 8): part of, IBA
- cdk19 (cyclin dependent kinase 19): part of, IBA
